# LINC02442

Organism: Homo sapiens
Source: Enrichr library lncHUB lncRNA Co-Expression
Set type: genes whose expression correlates most with the named gene across public RNA-seq samples
Resource: https://amp.pharm.mssm.edu/lnchub/

Genes (100):
- EEF1AKMT3 (EEF1A lysine methyltransferase 3)
- OR4F5 (olfactory receptor family 4 subfamily F member 5)
- ZNF846 (zinc finger protein 846)
- DNAJB13 (DnaJ heat shock protein family (Hsp40) member B13)
- LIPT2 (lipoyl(octanoyl) transferase 2)
- ZSCAN5B (zinc finger and SCAN domain containing 5B)
- PTX3 (pentraxin 3)
- LOXL1 (lysyl oxidase like 1)
- UPK3A (uroplakin 3A)
- DOK5 (docking protein 5)
- WT1 (WT1 transcription factor)
- CDK4 (cyclin dependent kinase 4)
- TMEM191B (transmembrane protein 191B)
- FUCA2 (alpha-L-fucosidase 2)
- DCD (dermcidin)
- HOXC6 (homeobox C6)
- DYRK2 (dual specificity tyrosine phosphorylation regulated kinase 2)
- AURKAIP1 (aurora kinase A interacting protein 1)
- UBTD1 (ubiquitin domain containing 1)
- CEACAM16 (CEA cell adhesion molecule 16, tectorial membrane component)
- LRP1 (LDL receptor related protein 1)
- FIBCD1 (fibrinogen C domain containing 1)
- DAGLB (diacylglycerol lipase beta)
- EMX2 (empty spiracles homeobox 2)
- PGLS (6-phosphogluconolactonase)
- KDELR2 (KDEL endoplasmic reticulum protein retention receptor 2)
- NR2F6 (nuclear receptor subfamily 2 group F member 6)
- OR4F4 (olfactory receptor family 4 subfamily F member 4)
- TMEM139 (transmembrane protein 139)
- TSKS (testis specific serine kinase substrate)
- SVBP (small vasohibin binding protein)
- TCF15 (transcription factor 15)
- FAM25A (family with sequence similarity 25 member A)
- AGBL5 (AGBL carboxypeptidase 5)
- ZNF467 (zinc finger protein 467)
- ZMYND12 (zinc finger MYND-type containing 12)
- TMEM191C (transmembrane protein 191C)
- SPON1 (spondin 1)
- SAXO6 (stabilizer of axonemal microtubules 6)
- MARCHF9 (membrane associated ring-CH-type finger 9)
- LTV1 (LTV1 ribosome biogenesis factor)
- FAM20C (FAM20C golgi associated secretory pathway kinase)
- ISYNA1 (inositol-3-phosphate synthase 1)
- PERM1 (PPARGC1 and ESRR induced regulator, muscle 1)
- FOLR2 (folate receptor beta)
- TSFM (Ts translation elongation factor, mitochondrial)
- EIF3G (eukaryotic translation initiation factor 3 subunit G)
- MORN1 (MORN repeat containing 1)
- MIF (macrophage migration inhibitory factor)
- DIRC1 (disrupted in renal carcinoma 1)
- KIF25 (kinesin family member 25)
- MYO1H (myosin IH)
- OS9 (OS9 endoplasmic reticulum lectin)
- ODF4 (outer dense fiber of sperm tails 4)
- ANKRD65 (ankyrin repeat domain 65)
- KCNK15 (potassium two pore domain channel subfamily K member 15)
- HOXC4 (homeobox C4)
- UBE2J2 (ubiquitin conjugating enzyme E2 J2)
- UBE3B (ubiquitin protein ligase E3B)
- PLAC9 (placenta associated 9)
- PTRHD1 (peptidyl-tRNA hydrolase domain containing 1)
- MMP19 (matrix metallopeptidase 19)
- MYF5 (myogenic factor 5)
- TEN1 (TEN1 subunit of CST complex)
- SSU72 (SSU72 homolog, RNA polymerase II CTD phosphatase)
- TMEM35B (transmembrane protein 35B)
- LRRC17 (leucine rich repeat containing 17)
- PGP (phosphoglycolate phosphatase)
- LINC02881 (long independently transcribed non-coding RNA 2881)
- UCP2 (uncoupling protein 2)
- MMP23B (matrix metallopeptidase 23B)
- FBXL12 (F-box and leucine rich repeat protein 12)
- SLC1A6 (solute carrier family 1 member 6)
- KLHL14 (kelch like family member 14)
- COX8C (cytochrome c oxidase subunit 8C)
- FAM25G (family with sequence similarity 25 member G)
- BTF3L4 (basic transcription factor 3 like 4)
- CHRNA1 (cholinergic receptor nicotinic alpha 1 subunit)
- OR4F17 (olfactory receptor family 4 subfamily F member 17)
- KRT7 (keratin 7)
- HDAC7 (histone deacetylase 7)
- HOXC5 (homeobox C5)
- METTL1 (methyltransferase 1, tRNA methylguanosine)
- OMA1 (OMA1 zinc metallopeptidase)
- TMEM196 (transmembrane protein 196)
- OST4 (oligosaccharyltransferase complex subunit 4, non-catalytic)
- RDH5 (retinol dehydrogenase 5)
- MRPL20 (mitochondrial ribosomal protein L20)
- TMEM269 (transmembrane protein 269)
- MYOD1 (myogenic differentiation 1)
- SPATA31D4 (SPATA31 subfamily D member 4)
- SF3B5 (splicing factor 3b subunit 5)
- LEMD1 (LEM domain containing 1)
- KCTD10 (potassium channel tetramerization domain containing 10)
- VASN (vasorin)
- PUSL1 (pseudouridine synthase like 1)
- MVB12A (multivesicular body subunit 12A)
- ACKR5 (atypical chemokine receptor 5)
- B3GALT6 (beta-1,3-galactosyltransferase 6)
- CXCL12 (C-X-C motif chemokine ligand 12)
